GO term: acetylspermidine deacetylase activity
Species: Danio rerio
Database: Gene Ontology annotations
Description: Catalysis of the reaction: N(8)-acetylspermidine + H2O = acetate + spermidine.
Identifier: GO:0047611
Parent terms: is a hydrolase activity, acting on carbon-nitrogen (but not peptide) bonds, in linear amides; is a deacetylase activity
Aspect: molecular function
Evidence codes: IEA electronic annotation

Genes annotated directly (1):
- hdac10 (histone deacetylase 10): enables, IEA
